L-glutamate import
Drosophila melanogaster, Gene Ontology annotations

The directed movement of L-glutamate, the L-enantiomer of the anion of 2-aminopentanedioic acid, into a cell or organelle.

Identifier: GO:0051938
Synonyms: L-glutamate uptake
Parent terms: is a dicarboxylic acid transport; is a acidic amino acid transport; is a L-amino acid transport
Child terms with annotated genes: L-glutamate transmembrane transport (7)
Aspect: biological process
Evidence codes: IDA direct assay

Genes annotated directly (1):
- dmGlut (Dietary and metabolic glutamate transporter): involved in, IDA PMID:21728998

Further genes annotated to more specific terms (6):
- GC1 (Glutamate Carrier 1)
- Eaat1 (Excitatory amino acid transporter 1)
- aralar1 (aralar1)
- GC2 (Glutamate Carrier 2)
- VGlut (Vesicular glutamate transporter)
- MFS9 (Major Facilitator Superfamily Transporter 9)
